# normal histone H3-K9 dimethylation at centromere inner repeat during vegetative growth

Organism: Schizosaccharomyces pombe
Source: PomBase single-locus phenotype annotations

A cellular process phenotype observed in the vegetative growth phase of the life cycle in which the dimethylation of lysine at position 9 of histone H3 in centromere inner repeat regions is normal (i.e. indistinguishable from wild type).

Genes whose perturbation gives this phenotype (4):
- sfh1 (RSC complex subunit Sfh1): sfh1-13 (amino_acid_mutation, Not assayed or wild type, Chromatin immunoprecipitation experiment) PMID:30155942
- spt6 (transcription elongation factor Spt6): spt6-1 (partial_amino_acid_deletion, Not assayed or wild type, Chromatin immunoprecipitation experiment) PMID:21844224
- mlo3 (RNA-binding protein Mlo3): mlo3delta (deletion, Chromatin immunoprecipitation experiment) PMID:30652128
- msc1 (Swr1 complex histone demethylase subunit Msc1): msc1delta (deletion, Chromatin immunoprecipitation experiment) PMID:19164572

Identifier: FYPO:0000863
Synonyms: normal histone H3 K9 dimethylation at centromere inner repeat during vegetative growth; normal histone H3-K9 dimethylation at centromere imr during vegetative growth; normal histone H3-K9 dimethylation at centromere inner repeat region during vegetative growth; normal histone H3K9 dimethylation at centromere inner repeat during vegetative growth; normal histone H3K9me2 at centromere inner repeat during vegetative growth
Parent terms: is a normal histone H3-K9 dimethylation at centromere during vegetative growth
